# galactosylgalactosylglucosylceramide beta-D-acetylgalactosaminyltransferase activity

Organism: Gallus gallus
Source: Gene Ontology annotations
Aspect: molecular function
Evidence codes: IEA electronic annotation

Catalysis of the reaction: UDP-N-acetyl-D-galactosamine + alpha-D-galactosyl-(1->4)-beta-D-galactosyl-(1->4)-beta-D-glucosylceramide = UDP + beta-N-acetyl-D-galactosaminyl-(1->3)-alpha-D-galactosyl-(1->4)-beta-D-galactosyl-(1->4)-beta-D-glucosylceramide.

Genes annotated directly (1):
- B3GALNT1 (beta-1,3-N-acetylgalactosaminyltransferase 1): enables, IEA

Identifier: GO:0047273
Synonyms: globotriosylceramide beta-1,6-N-acetylgalactosaminyltransferase activity
Parent terms: is a acetylgalactosaminyltransferase activity
